Organism: Homo sapiens
Source: Probes & Drugs

Targets (5):
- ABL1 (ABL proto-oncogene 1, non-receptor tyrosine kinase): biochemical pActivity 6.58
- CDK1 (cyclin dependent kinase 1): biochemical pActivity 5.52
- EGFR (epidermal growth factor receptor): biochemical pActivity 9.0; cellular pActivity 8.4
- PRKCA (protein kinase C alpha): biochemical pActivity 6.25
- SRC (SRC proto-oncogene, non-receptor tyrosine kinase): biochemical pActivity 6.66

Compound: ICX5600078
